Organism: Xenopus tropicalis
Source: Gene Ontology annotations
Aspect: biological process
Evidence codes: IBA biological aspect of ancestor

Genes annotated directly (3):
- mrpl4 (mitochondrial ribosomal protein L4): involved in, IBA
- poglut1 (protein O-glucosyltransferase 1): involved in, IBA
- rmp64 (ribonuclease MRP subunit p64): involved in, IBA

GO term: positive regulation of Notch signaling pathway
Any process that activates or increases the frequency, rate or extent of the Notch signaling pathway.
Identifier: GO:0045747
Synonyms: positive regulation of N signaling pathway; positive regulation of N signalling pathway; positive regulation of Notch signalling pathway; up regulation of Notch signaling pathway; up-regulation of Notch signaling pathway; upregulation of Notch signaling pathway
Parent terms: is a regulation of Notch signaling pathway; is a positive regulation of signal transduction
Regulates: positively regulates Notch signaling pathway
